microRNA set: platelet dense granule membrane
Species: Homo sapiens
Database: miEAA, miRPathDB GO Cellular component mature

microRNAs (1):
- hsa-miR-1-3p
